Organism: Danio rerio
Source: ZFIN single-gene phenotypes, by affected structure or process
Aspect: molecular function

Genes whose perturbation gives this phenotype (1):
- pip4k2aa (phosphatidylinositol-5-phosphate 4-kinase, type II, alpha a): (decreased occurrence) WT + MO2-pip4k2aa ZDB-PUB-130412-2

Phenotype: 1-phosphatidylinositol-4-phosphate 5-kinase activity
Catalysis of the reaction: a 1-phosphatidyl-1D-myo-inositol 4-phosphate + ATP = a 1-phosphatidyl-1D-myo-inositol 4,5-bisphosphate + ADP + H+.
Identifier: GO:0016308
Synonyms: PIP5K
Parent terms: is a phosphatidylinositol kinase activity
